oxygen carrier activity
Canis lupus familiaris, Gene Ontology annotations

Binding to oxygen and delivering it to an acceptor molecule or a specific location.

Identifier: GO:0005344
Parent terms: is a molecular carrier activity
Aspect: molecular function
Evidence codes: IBA biological aspect of ancestor; IEA electronic annotation; ISS sequence or structural similarity

Genes annotated directly (4):
- A0A8I3P9J1: enables, IBA
- HBQ1 (hemoglobin subunit theta 1): enables, IEA
- NGB (neuroglobin): enables, IEA
- MB (myoglobin): enables, IBA; IEA; ISS

Genes annotated directly: enables, IBA; IEA (6):
- HBA
- HBB
- HBM (hemoglobin subunit mu)
- LOC100855634 (hemoglobin subunit zeta-like)
- LOC485255 (hemoglobin subunit epsilon-2)
- LOC609402 (hemoglobin subunit beta-like)
